Organism: Macaca mulatta
Source: Gene Ontology annotations
Aspect: biological process
Evidence codes: IEA electronic annotation

Genes annotated directly (1):
- ARX (aristaless related homeobox): involved in, IEA

Further genes annotated to more specific terms (1):
RFX6

GO term: intestinal type D enteroendocrine cell differentiation
The process in which relatively unspecialized cells acquire specialized structural and/or functional features of an intestinal type D enteroendocrine cell. Intestinal type D enteroendocrine cells are found in the gastrointestinal tract and in the pancreas and secrete somatostatin.
Identifier: GO:7770025
Parent terms: is a enteroendocrine cell differentiation; is a neuroendocrine cell differentiation
Child terms with annotated genes: pancreatic D cell differentiation (1)
